Gene group: Cytochrome P450 family 46 (CYP46)
Species: Homo sapiens
Database: HGNC gene groups
Identifier: HGNC group 1016
Parent terms: subgroup of Cytochrome P450s (CYP)

Members (2):
- CYP46A4P (cytochrome P450 family 46 subfamily A member 4, pseudogene)
- CYP46A1 (cytochrome P450 family 46 subfamily A member 1)
